# cAMP-dependent protein kinase complex

Organism: Macaca mulatta
Source: Gene Ontology annotations
Aspect: cellular component
Evidence codes: IBA biological aspect of ancestor; IEA electronic annotation

An enzyme complex, composed of regulatory and catalytic subunits, that catalyzes protein phosphorylation. Inactive forms of the enzyme have two regulatory chains and two catalytic chains; activation by cAMP produces two active catalytic monomers and a regulatory dimer.

Genes annotated directly (10):
- PRKACA (protein kinase cAMP-activated catalytic subunit alpha): part of, IBA; IEA
- PRKX (protein kinase, X-linked): part of, IBA
- PRKACG (protein kinase cAMP-activated catalytic subunit gamma): part of, IBA
- PRKACB (protein kinase cAMP-activated catalytic subunit beta): part of, IBA
- PRKAR1A (protein kinase cAMP-dependent type I regulatory subunit alpha): part of, IEA; IBA
- PRKAR2B (protein kinase cAMP-dependent type II regulatory subunit beta): part of, IEA; IBA
- PRKAR2A (protein kinase cAMP-dependent type II regulatory subunit alpha): part of, IBA; IEA
- PRKAR1B (protein kinase cAMP-dependent type I regulatory subunit beta): part of, IEA; IBA
- AKAP14 (A-kinase anchoring protein 14): part of, IBA; IEA
- PRKG2 (protein kinase cGMP-dependent 2): part of, IEA

Identifier: GO:0005952
Synonyms: 3',5' cAMP-dependent protein kinase complex; 3',5'-cAMP-dependent protein kinase complex; adenosine 3',5'-cyclophosphate-dependent protein kinase complex; cyclic AMP-dependent protein kinase complex
Parent terms: is a intracellular protein-containing complex; is a serine/threonine protein kinase complex
